regulation of presynaptic dense core granule exocytosis
Rattus norvegicus, Gene Ontology annotations

Any process that modulates the frequency, rate or extent of presynaptic dense core granule exocytosis.

Identifier: GO:0099161
Synonyms: regulation of presynaptic dense core vesicle exocytosis
Parent terms: is a presynaptic modulation of chemical synaptic transmission; is a regulation of calcium ion-dependent exocytosis of neurotransmitter; is a regulation of dense core granule exocytosis
Regulates: regulates presynaptic dense core vesicle exocytosis
Aspect: biological process
Evidence codes: EXP inferred from experiment; IDA direct assay; IEP expression pattern; IMP mutant phenotype; ISO sequence orthology

Genes annotated directly (4):
- P2rx7 (purinergic receptor P2X 7): involved in, EXP (occurs in hypothalamus) PMID:24037803; IDA (occurs in hypothalamus) PMID:24037803
- Rab11b (RAB11B, member RAS oncogene family): involved in, IDA PMID:14627637; IMP PMID:14627637
- Rab3a (RAB3A, member RAS oncogene family): involved in, ISO
- Unc13b (unc-13 homolog B): involved in, IDA (occurs in hippocampal formation) PMID:31679900; IEP (occurs in hippocampal formation) PMID:31679900; IMP (occurs in hippocampal formation) PMID:31679900
